# neuromuscular junction development, skeletal muscle fiber

Organism: Gallus gallus
Source: Gene Ontology annotations
Aspect: biological process
Evidence codes: IEA electronic annotation

A process that is carried out at the cellular level which results in the assembly, arrangement of constituent parts, or disassembly of a neuromuscular junction that targets a skeletal muscle fiber.

Genes annotated directly (1):
- CNTNAP1 (contactin associated protein 1): involved in, IEA

Identifier: GO:0098529
Parent terms: is a neuromuscular junction development; part of skeletal muscle fiber development
